IRF1 (interferon regulatory factor 1)
Homo sapiens, ChEA3 tissue library, hematopoietic

Content: genes co-expressed with the factor in samples of this tissue

Co-expressed genes (300):
HLA-E, TAP1, HLA-C, NFKBIA, LSP1, HLA-B, HLA-A, NINJ1, IL10RA, ADGRE5, GBP5, TNFAIP3, PIM3, CYTIP, AC013264.1, CD83, GBP1, ADAM8, GBP2, THEMIS2, AOAH, TBC1D10C, STAT1, ZC3H12A, SLC15A3,
CCL3, CXCL16, TXNIP, TMSB10, IRF7, CSRNP1, ZAP70, TCIRG1, HLA-DQB1, PLEKHO2, FGD3, JUNB, CYRIA, STX11, SASH3, LITAF, TYROBP, IER2, ADORA2A, MVP, HLA-DRB1, PPP1R15A, B2M, IL4I1, ARID5A,
IL1B, UBC, FCER1G, LILRA3, CD86, CCR7, FGR, ZFP36, PILRA, ARHGAP45, CD247, HCK, TMSB4X, CYTH4, TRAF1, CCNL1, NCF2, FMNL1, RELT, GADD45B, RELB, PIK3IP1, HELZ2, IFI30, CYTH1,
IDO1, AKAP13, DUSP1, CD53, SQSTM1, HLA-DPA1, SH2D1B, ACAP1, CD7, ITGB2, LIMD2, VSIR, EHD1, KLF6, PREX1, XXBAC-BPG246D15.9, PFKFB3, CD274, COXFA4L3, IRF9, SYNGR2, TYMP, ICAM1, PTGER4, HLA-H,
CTSH, GZMM, STK10, SERPINA1, CXCR3, CCL22, GSDMD, SLAMF7, ARHGAP4, TNFAIP2, MMP12, RASSF5, BTG1, HCLS1, RNF213, UPP1, ATF3, MAFB, SIGLEC7, RP11-640B6.1, IL2RB, DOK2, KLRF1, FBXL9P, TRDC,
CTSS, WARS1, ALDH2, CFB, FGL2, IL18RAP, TNFRSF1B, PSTPIP1, FBRS, NFKBIZ, MX1, LRRC25, CCL7, RNF19B, ABTB1, CXCL8, ABI3, FCN1, MYO1G, MYO1F, TNFRSF18, ARPC1B, PRF1, CORO7, CFLAR,
EBI3, ARHGAP9, RASSF4, HEATR9, ITM2B, NR1H2, NAMPT, RAMP1, TMC6, PSAP, BCL2A1, C5AR1, PLK3, ASTL, PTPRCAP, DBNL, CORO1A, RNF166, APOL6, TAGAP, PELI1, RP11-629O1.3, CRIP1, SORL1, FBXW5,
RNASET2, CYLD, LAMP3, CCL19, GPR183, GABARAPL1, CRLF2, IL2RG, HCG4P5, SQOR, HCAR3, SOD2, AQP9, JUND, BIRC3, KLRK1, MMP7, GSN, TRDJ4, HAPLN3, H1-10, CD3E, PVRIG, HLA-F, TSSC4,
RP5-966M1.6, HLA-DPB1, UBA7, EIF1, TAPBPL, EFHD2, PSMB9, RARA, CEBPB, CSF2RA, ATP6V0B, ZBED2, HMGB3P32, NFKB2, LAP3, PARP10, RP11-175G14.2, NFKBID, BCL3, FYB1, GIMAP4, SPTSSB, STX16-NPEPL1, OASL, RIN3,
TSC22D3, TRADD, RP11-216M21.4, MSC, PTPN1, HLA-DQA2, TNFRSF14, MYL12A, AL513122.2, UBD, CXCL5, ZMYND15, KRT2, LRRK2, GNLY, DENND5A, TMSB4XP4, SOCS3, ACP5, BCL6, IER5, DEDD2, SLAMF8, CENPT, CFP,
PLEKHM2, RILPL2, TRBJ1-4, ITGAX, RALGDS, DHX58, ARMC5, BTG1P1, SCO2, TRBJ1-6, H1-4, CARD19, CIMAP1B, MINK1, BAK1, JAK1, TNIP1, GTPBP1, GLIPR2, SERPINB7, CLIC3, ACSL1, PLEKHM1P1, ARL8A, TLR2,
G0S2, RSRP1, METRNL, H3-3B, HLA-DRB4, MYO15B, FPR1, SYTL3, LIME1, ETV3L, PIK3R5, MS4A7, HLA-DRB3, CTSW, BID, HGS, GAS7, SEPTIN1, RXFP4, PSMB10, AHR, CRIPTOP5, NCF1C, REL, IFFO2
